Organism: Danio rerio
Source: FishEnrichr library GO Biological Process GeneRIF Predicted zscore
Set type: genes predicted for the term from their co-expression with genes already linked to it

Genes (68):
cdc25b, slc2a10, aspm, elavl2, dpy30, kif11, drc4, cfap53, foxj1a, aldh1a2, cdkl1, cep72, hmmr, kcnn1b, aurka, pgr, ruvbl2, bbip1, prok2, rnf213a, asz1, sycp1, ddx4, ttk, wee1,
map9, piwil2, plk1, dzip1l, daw1, cetn4, cdk2, dmrt1, amh, cfap298, anln, odad3, stk36, ncaph, ehd1b, ift38, gtpbp3, ncln, ofd1, cyp11a1.2, ddx27, ssrp1a, racgap1, cenpw, ttll3,
eftud2, nusap1, cftr, dnaaf4, ift56, cnpy1, casp2, ahi1, esco2, mustn1a, kif17, ift88, gsdf, cdc14aa, cdk1, tmem67, irag2, ift54

Gene list: axoneme assembly (GO:0035082)
